TNKS1BP1 (Homo sapiens): relations recorded in curated interaction databases

TNKS1BP1 interacts with ACTB (BioGRID) [PMID 34079125]; AHCY (IntAct) [PMID 28877994]; ANKFY1 (BioGRID) [PMID 34079125]; ANKRD17 (BioGRID) [PMID 29395067]; ANXA2R (IntAct/BioGRID) [PMID 30833792]; ARF6 (BioGRID) [PMID 34079125]; AURKA (IntAct/BioGRID) [PMID 26186194, 28514442, 32989298, 33961781]; BAG5 (BioGRID) [PMID 32850835]; BTF3 (BioGRID) [PMID 33644029]; BTRC (IntAct/BioGRID) [PMID 28514442, 33961781]; CAPZA1 (IntAct/BioGRID) [PMID 33787085, 33961781]; CAPZA2 (IntAct/BioGRID) [PMID 26186194, 28514442, 33787085, 33961781]; CAPZB (IntAct/BioGRID) [PMID 33787085, 33961781, 35271311]; CAV1 (BioGRID) [PMID 34079125]; CBX3 (BioGRID) [PMID 22939629]; CCAR1 (BioGRID) [PMID 26344197]; CCDC61 (IntAct) [PMID 31789463]; CCNF (BioGRID) [PMID 36114006]; CDC5L (IntAct/BioGRID) [PMID 20467437]; CDH1 (BioGRID) [PMID 25468996]; CEP85 (BioGRID) [PMID 29395067]; CFTR (IntAct/BioGRID) [PMID 26618866, 36012204]; CIT (BioGRID) [PMID 31586073]; CNOT1 (IntAct/BioGRID) [PMID 26496610, 33787085, 34887419, 35831314]; CNOT10 (IntAct/BioGRID) [PMID 33787085, 33961781, 35831314].
TNKS1BP1 interacts with CNOT11 (IntAct/BioGRID) [PMID 27173435, 28514442, 33787085, 33961781]; CNOT2 (IntAct/BioGRID) [PMID 26496610, 27173435, 29395067, 33787085, 35831314]; CNOT3 (IntAct/BioGRID) [PMID 33787085, 33961781, 35831314]; CNOT4 (BioGRID) [PMID 35831314]; CNOT6 (IntAct/BioGRID) [PMID 17452450, 27173435]; CNOT6L (IntAct/BioGRID) [PMID 17452450, 27173435, 29395067, 33961781]; CNOT7 (IntAct/BioGRID) [PMID 26186194, 27173435, 28514442, 29395067, 33787085, 33961781]; CNOT9 (IntAct/BioGRID) [PMID 29395067, 33787085]; CSNK2A1 (IntAct/BioGRID) [PMID 22113938]; CTTN (IntAct) [PMID 28877994]; CUL4A (BioGRID) [PMID 32235678]; CYLD (BioGRID) [PMID 31762063]; DCTN3 (BioGRID) [PMID 22863883]; DYNC1H1 (BioGRID) [PMID 22939629]; DYRK1A (BioGRID) [PMID 30773093, 30979931]; EEF1D (BioGRID) [PMID 33029523]; EFTUD2 (BioGRID) [PMID 28515276]; EGLN3 (BioGRID) [PMID 26972000]; EIF4G1 (BioGRID) [PMID 26344197]; ESR1 (BioGRID) [PMID 23403292]; EZH2 (BioGRID) [PMID 27634302]; EZR (IntAct/BioGRID) [PMID 29568061, 34079125]; FANCD2OS (BioGRID) [PMID 33961781]; FBXW7 (BioGRID) [PMID 33658012]; FHL2 (IntAct/BioGRID) [PMID 33787085, 33961781].
TNKS1BP1 interacts with FLOT1 (BioGRID) [PMID 34079125]; FPR1 (BioGRID) [PMID 33961781]; G3BP1 (BioGRID) [PMID 26777405]; GADD45B (IntAct/BioGRID) [PMID 28514442, 33961781]; GARRE1 (BioGRID) [PMID 29395067]; GOLGA1 (BioGRID) [PMID 34079125]; GPBP1L1 (BioGRID) [PMID 33961781]; GSK3A (BioGRID) [PMID 36779422]; GSK3B (BioGRID) [PMID 36779422]; HDAC1 (BioGRID) [PMID 34709266]; HDAC2 (BioGRID) [PMID 30737378]; HEY1 (BioGRID) [PMID 27129302]; HNRNPH1 (BioGRID) [PMID 26760575]; HNRNPK (BioGRID) [PMID 22939629]; HSCB (IntAct/BioGRID) [PMID 28380382]; IFI16 (BioGRID) [PMID 25693804]; KCNK3 (IntAct) [PMID 36012204]; KDM1A (BioGRID) [PMID 34709266]; KIF14 (BioGRID) [PMID 31586073]; KRAS (BioGRID) [PMID 34079125]; LAMP1 (BioGRID) [PMID 34079125]; LCK (BioGRID) [PMID 34079125]; LRPPRC (BioGRID) [PMID 35831314]; LYN (BioGRID) [PMID 34079125]; MAGEA9 (BioGRID) [PMID 33961781].
TNKS1BP1 interacts with MAGEA9B (BioGRID) [PMID 33961781]; MARCKS (BioGRID) [PMID 34079125]; MCM2 (BioGRID) [PMID 25963833]; MEX3B (BioGRID) [PMID 29395067]; MINK1 (IntAct/BioGRID) [PMID 32707033, 33961781]; MMP7 (IntAct/BioGRID) [PMID 26186194, 28514442, 33961781]; MOB3C (BioGRID) [PMID 37536630]; MYH9 (BioGRID) [PMID 35831314]; NAA40 (BioGRID) [PMID 33916271]; NANOS1 (BioGRID) [PMID 33961781]; NANOS2 (IntAct/BioGRID) [PMID 28514442, 33961781]; NAPA (IntAct) [PMID 28877994]; NAPG (IntAct) [PMID 28877994]; NFKB1 (IntAct/BioGRID) [PMID 27173435]; NLK (IntAct/BioGRID) [PMID 23602568]; NPRL2 (BioGRID) [PMID 27684187]; NTRK1 (BioGRID) [PMID 25921289]; NUDCD1 (IntAct) [PMID 29021621]; NUPR1 (BioGRID) [PMID 32780723]; OBI1 (BioGRID) [PMID 24778252, 29395067]; OCLN (BioGRID) [PMID 34079125]; PABPN1L (BioGRID) [PMID 33961781]; PFN1 (BioGRID) [PMID 34079125]; PHF21A (BioGRID) [PMID 34709266]; PHGDH (IntAct) [PMID 28877994].
TNKS1BP1 interacts with PHLPP1 (BioGRID) [PMID 33397691]; PLEKHA7 (IntAct) [PMID 28877994]; PML (BioGRID) [PMID 34795231]; PRKN (BioGRID) [PMID 35987950]; PSMD1 (BioGRID) [PMID 35831314]; PSMD7 (BioGRID) [PMID 35831314]; PTBP3 (IntAct) [PMID 22575643]; RAB11A (IntAct/BioGRID) [PMID 26496610]; RAB2A (BioGRID) [PMID 34079125]; RAB35 (BioGRID) [PMID 34079125]; RABGEF1 (BioGRID) [PMID 22863883]; RC3H1 (BioGRID) [PMID 23663784, 26170170, 29395067]; RC3H2 (BioGRID) [PMID 23663784]; RCOR1 (BioGRID) [PMID 34709266]; RDX (BioGRID) [PMID 34079125]; RIBC1 (IntAct/BioGRID) [PMID 28514442, 33961781]; RIGI (BioGRID) [PMID 32513696]; RPN1 (IntAct) [PMID 28877994]; RPRD1B (IntAct) [PMID 28877994]; RPSA (IntAct) [PMID 28877994]; RRBP1 (IntAct) [PMID 28877994]; RSPRY1 (IntAct) [PMID 28877994]; S100B (BioGRID) [PMID 33961781]; SAFB (IntAct) [PMID 28877994]; SCGN (BioGRID) [PMID 33961781].
TNKS1BP1 interacts with SDC4 (IntAct) [PMID 28877994]; SEC13 (IntAct) [PMID 28877994]; SEC23A (IntAct) [PMID 28877994]; SEC23B (IntAct) [PMID 28877994]; SEC24C (IntAct) [PMID 28877994]; SEH1L (IntAct) [PMID 28877994]; SEMA7A (IntAct) [PMID 28877994]; SEPHS1 (IntAct) [PMID 28877994]; SEPTIN2 (IntAct) [PMID 28877994]; SEPTIN7 (IntAct) [PMID 28877994]; SERPINH1 (IntAct) [PMID 28877994]; SET (IntAct) [PMID 28877994]; SETD1A (IntAct) [PMID 28877994]; SF1 (IntAct) [PMID 28877994]; SFPQ (IntAct) [PMID 28877994]; SGF29 (IntAct) [PMID 28877994]; SGTA (IntAct) [PMID 28877994]; SH3GL1 (IntAct) [PMID 28877994]; SH3KBP1 (IntAct) [PMID 28877994]; SHKBP1 (IntAct) [PMID 28877994]; SIPA1L3 (IntAct) [PMID 28877994]; SIRT7 (BioGRID) [PMID 22586326]; SLBP (IntAct) [PMID 28877994]; SLC35G1 (BioGRID) [PMID 33961781]; SMN1 (IntAct) [PMID 28877994].
TNKS1BP1 interacts with SMN2 (IntAct) [PMID 28877994]; SMTN (IntAct) [PMID 28877994]; SNCA (BioGRID) [PMID 36634849]; SNRNP70 (IntAct) [PMID 28877994]; SNW1 (IntAct) [PMID 28877994]; SNX9 (IntAct) [PMID 28877994]; SORBS1 (IntAct) [PMID 28877994]; SORBS2 (IntAct) [PMID 28877994]; SPC25 (BioGRID) [PMID 22863883]; SPINT1 (IntAct) [PMID 28877994]; SPTAN1 (IntAct) [PMID 28877994]; SPTBN1 (IntAct/BioGRID) [PMID 22863883, 28877994]; SQSTM1 (IntAct/BioGRID) [PMID 28877994, 33545068]; SRC (IntAct) [PMID 28877994]; SRRM2 (IntAct) [PMID 28877994]; SRRT (IntAct) [PMID 28877994]; SSR1 (IntAct) [PMID 28877994]; STK38L (IntAct) [PMID 30108113]; STK40 (BioGRID) [PMID 28089446]; STOML2 (IntAct) [PMID 28877994]; STON2 (IntAct) [PMID 28877994]; SUZ12 (BioGRID) [PMID 27634302]; TES (BioGRID) [PMID 28378594]; TGOLN2 (BioGRID) [PMID 35696571]; TIPARP (BioGRID) [PMID 35439318].
TNKS1BP1 interacts with TNKS (IntAct/BioGRID/HPRD) [PMID 11854288, 12080061]; TNKS2 (IntAct/BioGRID/HPRD) [PMID 11854288, 12080061, 22153077]; TNRC6A (BioGRID) [PMID 28813667, 29395067]; TNRC6B (BioGRID) [PMID 29395067]; TOB1 (IntAct/BioGRID) [PMID 18377426, 28514442, 33961781]; TOLLIP (BioGRID) [PMID 33545068]; TOP3B (BioGRID) [PMID 35748872]; TRIM14 (BioGRID) [PMID 29053956]; TRIM24 (BioGRID) [PMID 35803934]; TRIM67 (BioGRID) [PMID 36215168]; TSG101 (BioGRID) [PMID 19542561]; TWF1 (IntAct) [PMID 20360068]; UHMK1 (IntAct/BioGRID) [PMID 32707033]; UNK (BioGRID) [PMID 29395067]; USP14 (BioGRID) [PMID 30425250]; VASP (BioGRID) [PMID 34079125]; VCL (BioGRID) [PMID 34079125]; VCP (BioGRID) [PMID 23383273]; WRAP73 (IntAct/BioGRID) [PMID 26186194, 28514442, 33961781]; XPO1 (BioGRID) [PMID 26673895]; XRCC3 (IntAct/BioGRID) [PMID 26496610]; YTHDF2 (BioGRID) [PMID 29395067]; YWHAH (IntAct/BioGRID) [PMID 36931259]; ZBTB18 (IntAct) [PMID 35800763]; ZDHHC5 (IntAct) [PMID 31402609].
TNKS1BP1 interacts with ZFP36 (BioGRID) [PMID 29395067]; ZFPL1 (BioGRID) [PMID 34079125]; ZNF750 (BioGRID) [PMID 25228645]; ZRANB1 (BioGRID) [PMID 33853758, 35944360]; ZYX (BioGRID) [PMID 34079125].
TNKS1BP1 is affected by divalent metal cation (IntAct) [PMID 14681455, 19558367, 24121232, 31320642, 33138308]; magnesium(2+) (IntAct) [PMID 14681455, 19558367, 24121232, 31320642, 33138308].
TNKS1BP1 is in a complex with CNOT1 (IntAct/CORUM) [PMID 14681455, 19558367, 24121232, 31320642, 33138308]; CNOT10 (IntAct/CORUM) [PMID 14681455, 19558367, 24121232, 31320642, 33138308]; CNOT11 (IntAct/CORUM) [PMID 14681455, 19558367, 24121232, 31320642, 33138308]; CNOT2 (IntAct/CORUM) [PMID 14681455, 19558367, 24121232, 31320642, 33138308]; CNOT3 (IntAct/CORUM) [PMID 14681455, 19558367, 24121232, 31320642, 33138308]; CNOT4 (IntAct) [PMID 14681455, 19558367, 24121232, 31320642, 33138308]; CNOT6 (IntAct/CORUM) [PMID 14681455, 19558367, 24121232, 31320642, 33138308]; CNOT6L (IntAct/CORUM) [PMID 14681455, 19558367, 24121232, 31320642, 33138308]; CNOT7 (IntAct/CORUM) [PMID 14681455, 19558367, 24121232, 31320642, 33138308]; CNOT8 (IntAct/CORUM) [PMID 14681455, 19558367, 24121232, 31320642, 33138308]; CNOT9 (IntAct/CORUM) [PMID 14681455, 19558367, 24121232, 31320642, 33138308].